cardiac jelly development
Canis lupus familiaris, Gene Ontology annotations

The process whose specific outcome is the progression of cardiac jelly over time, from its formation to the mature structure. The cardiac jelly is an acellular gelatinous matrix secreted by the myocardium and plays a central role in the septation of the heart.

Identifier: GO:1905072
Synonyms: heart cardiac jelly development
Parent terms: is a tissue development; is a animal gross anatomical part developmental process; part of heart development
Aspect: biological process
Evidence codes: IEA electronic annotation

Genes annotated directly (1):
- TBX2 (T-box transcription factor 2): involved in, IEA
